# fluticasone propionate

Organism: Homo sapiens
Source: DrugCentral

Targets (4):
- NR3C1 (nuclear receptor subfamily 3 group C member 1): agonist; mechanism of action; pEC50 10.74; nuclear hormone receptor
- NR3C2 (nuclear receptor subfamily 3 group C member 2): agonist; pEC50 6.83; nuclear hormone receptor
- PGR (progesterone receptor): agonist; pEC50 9.77; nuclear hormone receptor
- PLA2G4A (phospholipase A2 group IVA): enzyme
